Gene set: Ataxia-telangiectasia
Species: Homo sapiens
Database: Enrichr library Rare Diseases AutoRIF ARCHS4 Predictions
Set type: genes associated with a disease
Resource: https://amp.pharm.mssm.edu/geneshot/

Genes (200):
EIF3B POLA1 CCT5 ALYREF DEPDC1 NCAPD3 LRPPRC HMGB2 MKI67 RRM1 SPAG5 CCT7 URB2 SYNCRIP NUSAP1 DKC1 PFAS CSE1L RRP1B ETF1 RCC2 TOP2A KIF20B KIF2C MCM7
MASTL DHX9 IQGAP3 PARP1 RFC3 SMC1A DHFR INCENP MCM10 HASPIN CKAP5 BLM KIF20A RAD54L PRC1 GINS1 NUP205 RAD18 HNRNPC NCAPD2 MCM4 NCAPG FANCD2 ARHGAP11A CCNB2
BRCA1 CCT8 RCC1 PLK1 DARS2 AHCY CHAF1A RAD51AP1 CDC20 TSR1 ATAD2 NDC1 CDC6 XPO1 TTK SERBP1 TOPBP1 CDK1 PA2G4 HNRNPAB KIF14 CENPU FBXO5 HSPD1 RUMY4
RFWD3 TPX2 XPOT NCAPG2 DTL HMMR KIF15 NCAPH PAICS ANAPC1 KIF4A AURKB CDCA5 FEN1 CIP2A KPNA2 DDX21 LMNB1 LMNB2 CDC25C DEPDC1B SRSF1 KIF11 CCT6A NONO
SF3B3 E2F1 HEATR1 ESPL1 NOLC1 CCNF BUB1 PLK4 ERCC6L PTBP1 G3BP1 MCM2 MSH2 KPNB1 MCM3 CCNB1 PCNA CCT3 CCNA2 XRCC5 STIP1 SMC2 RAN RRM2 ILF3
MTHFD1 SSRP1 EXO1 DEK BRCA2 CNOT1 NUP155 IARS1 CCT4 WDHD1 TARS1 HJURP GART CTPS1 CKAP2L STIL CAD MCM5 HNRNPA2B1 PRKDC POLE HNRNPU MELK TCF19 TIMELESS
MYBL2 ABCE1 DIAPH3 MAD2L1 CDC45 NPM1 SRPK1 GCN1 DSCC1 CDCA8 GMPS SKA3 BIRC5 XRCC6 ZWINT KIF22 TTF2 SHCBP1 XPO5 NUP188 NAA50 UBA2 FANCI MTHFD2 TMPO
NEMP1 BUB1B TACC3 ILF2 HNRNPF NOP14 CDCA2 ECT2 DHX15 HSPA9 IPO5 RACGAP1 SMC4 NUF2 KNTC1 ASPM KIF23 SUPT16H TICRR POLD1 CDC25A ORC1 NUP153 FOXM1 KIFC1
